familial combined hyperlipidemia
Homo sapiens, Alliance of Genome Resources disease annotations

A type of familial lipid metabolism disorder characterized by a variable pattern of elevated plasma CHOLESTEROL and/or TRIGLYCERIDES. Multiple genes on different chromosomes may be involved, such as the major late transcription factor (UPSTREAM STIMULATORY FACTORS) on CHROMOSOME 1.

Identifier: DOID:13809
Synonyms: familial combined hyperlipidemias; familial multiple lipoprotein-type hyperlipidemia; FCHL; hyperbetalipoproteinemia with prebetalipoproteinemia; HYPERLIPIDEMIA, FAMILIAL COMBINED, LPL RELATED; mixed hyperlipidaemia
Parent terms: is a familial hyperlipidemia
Evidence codes: IAGP association of genotype and phenotype; IEA electronic annotation; IEP expression pattern

Associated genes (16):
- ALPL (alkaline phosphatase, biomineralization associated): marker, IEP PMID:16336518
- APOA2 (apolipoprotein A2): marker, IEP PMID:12738753
- TLR4 (toll like receptor 4): marker, IEP PMID:26497845 | marker via orthology, IEA based on Tlr4 (Rno)
- APOE (apolipoprotein E): implicated, IAGP PMID:17127808; IAGP PMID:12915220
- LPL (lipoprotein lipase): implicated, IAGP
- APOC3 (apolipoprotein C3): implicated, IAGP PMID:9062353
- TLR2 (toll like receptor 2): marker via orthology, IEA based on Tlr2 (Rno) | marker, IEP PMID:26497845
- ADD1 (adducin 1): implicated, IAGP PMID:11775124
- VWF (von Willebrand factor): marker, IEP PMID:18417194
- USF1 (upstream transcription factor 1): implicated, IAGP
- APOB (apolipoprotein B): marker, IEP PMID:16797745
- TNFRSF1B (TNF receptor superfamily member 1B): implicated via orthology, IEA based on Tnfrsf1b (Mmu)
- THBD (thrombomodulin): marker, IEP PMID:15262191
- HNF4A (hepatocyte nuclear factor 4 alpha): implicated, IAGP PMID:18340007
- SERPINE1 (serpin family E member 1): marker, IEP PMID:18417194
- LIPC (lipase C, hepatic type): implicated, IAGP PMID:16338252

Shown not to apply (1):
- APOC3 : not implicated, IAGP PMID:9812922
